Curated Gene Ontology annotations of one organism
Evidence codes: ISS sequence or structural similarity

mitochondrial inner membrane (cellular component, GO:0005743)
- MT-CYB (Cytochrome b): located in, ISS

Organism: Lestoros inca
